# rpl37

Organism: Homo sapiens
Source: Harmonizome dataset GeneRIF Biological Term Annotations
Set type: biological term
Association: gene-biological term associations from literature-supported statements describing functions of genes
Measurement: association by literature curation

ribosomal protein L37. Ribosomes, the organelles that catalyze protein synthesis, consist of a small 40S subunit and a large 60S subunit. Together these subunits are composed of 4 RNA species and approximately 80 structurally distinct proteins. This gene encodes a ribosomal protein that is a component of the 60S subunit. The protein belongs to the L37E family of ribosomal proteins. It is located in the cytoplasm. The protein contains a C2C2-type zinc finger-like motif. As is typical for genes encoding ribosomal proteins, there are multiple processed pseudogenes of this gene dispersed through the genome. [provided by RefSeq, Jul 2008] (NCBI Entrez Gene Database, 6167)

Genes (4):
RPS15 RPS20 RPL37 MDM2
